# histone H3K27 methyltransferase activity

Organism: Drosophila melanogaster
Source: Gene Ontology annotations
Aspect: molecular function
Evidence codes: IBA biological aspect of ancestor; IDA direct assay; IEA electronic annotation; IMP mutant phenotype; NAS non-traceable author statement

Catalysis of the reaction: S-adenosyl-L-methionine + histone H3 L-lysine (position 27) = S-adenosyl-L-homocysteine + histone H3 N6-methyl-L-lysine (position 27). This reaction is the addition of a methyl group to the lysine residue at position 27 of the histone H3 protein.

Genes annotated directly (1):
- E(z) (Enhancer of zeste): enables, IDA PMID:12408863; IDA PMID:12408864; IMP PMID:16055700; IMP PMID:18693240; 3 more

Complexes and other annotated entities (2):
- Polycomb repressive complex 2, Jarid2-jing variant: enables, NAS PMID:35193659
- Polycomb repressive complex 2, Pcl variant: enables, NAS PMID:35193659

Further genes annotated to more specific terms (1):
G9a

Identifier: GO:0046976
Synonyms: histone H3K27 methylase activity; histone lysine N-methyltransferase activity (H3-K27 specific); histone methylase activity (H3-K27 specific); histone methylase activity (H3-K56 specific); histone methyltransferase activity (H3-K27 specific); histone-H3K27 methyltransferase activity
Parent terms: is a protein-lysine N-methyltransferase activity; is a histone H3 methyltransferase activity
Child terms with annotated genes: histone H3K27 trimethyltransferase activity (2); histone H3K27 dimethyltransferase activity (1); histone H3K27 monomethyltransferase activity (1)
